Organism: Homo sapiens
Source: TransmiR v3, ChIP-seq

Level 1: binding at a predicted promoter (4):
hsa-mir-6724-3, hsa-mir-10401, hsa-mir-3648-1, hsa-mir-6724-1

Transcription factor: SALL3 (spalt like transcription factor 3)
